# GSK-256066

Organism: Homo sapiens
Source: Probes & Drugs

Targets (4):
- PDE4A (phosphodiesterase 4A): inhibitor; biochemical pActivity 5.1
- PDE4B (phosphodiesterase 4B): inhibitor; drug target
- PDE4C (phosphodiesterase 4C): inhibitor; drug target
- PDE4D (phosphodiesterase 4D): inhibitor; drug target
